Organism: Danio rerio
Source: Gene Ontology annotations
Aspect: biological process
Further genes annotated only to more specific terms: 384
Evidence codes: IBA biological aspect of ancestor; IEA electronic annotation; ISS sequence or structural similarity

Genes annotated directly (7):
- adad2 (adenosine deaminase domain containing 2): involved in, IEA; IBA
- adar (adenosine deaminase RNA specific): involved in, IEA; IBA
- adarb1a (adenosine deaminase RNA specific B1a): involved in, IEA; IBA; ISS PMID:12459255
- adarb2 (adenosine deaminase RNA specific B2 (inactive)): involved in, IEA; IBA
- dnttip2 (deoxynucleotidyltransferase, terminal, interacting protein 2): involved in, IBA
- rexo4 (RNA exonuclease 4): involved in, IBA
- rmp64 (ribonuclease MRP subunit p64): involved in, ISS

Genes annotated directly: involved in, IEA (44):
adad1, adarb1b, cherp, clp1, crnkl1, cstf3, dicer1, dkc1, exosc1, exosc10, exosc9, fus, gas5, larp7, mrm1, mrm3a, mrm3b, mrpl44, nol9, nop2, nrde2, nsun3, pdcd11, prpf39, prpf6,
rbm17, rbm8a, rtcb, sart3, sf3a1, sfswap, si:ch211-114c17.1, si:dkey-105i19.5, srsf3b, ssb, sugp1, tarbp1, trmt2b, trnt1, trub2, u2surp, wbp11, zgc:163098, zranb2

GO term: RNA processing
Any process involved in the conversion of one or more primary RNA transcripts into one or more mature RNA molecules.
Identifier: GO:0006396
Parent terms: is a primary metabolic process; part of gene expression; part of RNA biosynthetic process
Child terms with annotated genes: tRNA-type intron splice site recognition and cleavage (1); mitochondrial RNA processing (15); RNA 5'-end processing (15); rRNA processing (87); mRNA processing (190); tRNA processing (81); RNA splicing (147); snRNA processing (24); RNA 3'-end processing (48); sno(s)RNA processing (6); regulatory ncRNA processing (26)
